Organism: Rattus norvegicus
Source: SMPDB, Enrichment Map gene sets
Note: members projected from human orthologs

Genes (29):
- Adra1a (adrenoceptor alpha 1A)
- Atp1a1 (ATPase Na+/K+ transporting subunit alpha 1)
- Atp1a2 (ATPase Na+/K+ transporting subunit alpha 2)
- Atp1a3 (ATPase Na+/K+ transporting subunit alpha 3)
- Atp1a4 (ATPase Na+/K+ transporting subunit alpha 4)
- Atp1b1 (ATPase Na+/K+ transporting subunit beta 1)
- Atp1b2 (ATPase Na+/K+ transporting subunit beta 2)
- Atp1b3 (ATPase Na+/K+ transporting subunit beta 3)
- Cacna1a (calcium voltage-gated channel subunit alpha1 A)
- Cacna2d2 (calcium voltage-gated channel auxiliary subunit alpha2delta 2)
- Cacnb1 (calcium voltage-gated channel auxiliary subunit beta 1)
- Chrna4 (cholinergic receptor nicotinic alpha 4 subunit)
- Chrnb2 (cholinergic receptor nicotinic beta 2 subunit)
- Cyp1a2 (cytochrome P450, family 1, subfamily a, polypeptide 2)
- Cyp2d4 (cytochrome P450, family 2, subfamily d, polypeptide 4)
- Drd1 (dopamine receptor D1)
- Fxyd2 (FXYD domain-containing ion transport regulator 2)
- Grin1 (glutamate ionotropic receptor NMDA type subunit 1)
- Grin2a (glutamate ionotropic receptor NMDA type subunit 2A)
- Htr1a (5-hydroxytryptamine receptor 1A)
- Kcnd2 (potassium voltage-gated channel subfamily D member 2)
- Oprm1 (opioid receptor, mu 1)
- Pcsk2 (proprotein convertase subtilisin/kexin type 2)
- Pomc (proopiomelanocortin)
- Scn10a (sodium voltage-gated channel alpha subunit 10)
- Scn1b (sodium voltage-gated channel beta subunit 1)
- Slc6a2 (solute carrier family 6 member 2)
- Slc6a3 (solute carrier family 6 member 3)
- Slc6a4 (solute carrier family 6 member 4)

Pathway: Imipramine Action Pathway
Identifier: SMP0000422
